PIP4K2B
Homo sapiens, Harmonizome dataset Pathway Commons Protein-Protein Interactions

phosphatidylinositol-5-phosphate 4-kinase, type II, beta. The protein encoded by this gene catalyzes the phosphorylation of phosphatidylinositol-5-phosphate on the fourth hydroxyl of the myo-inositol ring to form phosphatidylinositol-5,4-bisphosphate. This gene is a member of the phosphatidylinositol-5-phosphate 4-kinase family. The encoded protein sequence does not show similarity to other kinases, but the protein does exhibit kinase activity. Additionally, the encoded protein interacts with p55 TNF receptor. [provided by RefSeq, Jul 2008] (NCBI Entrez Gene Database, 8396)

Link: http://www.ncbi.nlm.nih.gov/gene/8396
Set type: interacting protein
Association: protein-protein associations from low-throughput or high-throughput protein-protein interaction data
Measurement: association by data aggregation

Genes (190):
ABI1, ABI2, ACIN1, ACTB, ACTG1, ACTR2, ACTR3, AKT1, AP3B1, AP3D1, AP3M1, AP3S1, APBB1IP, ARK2N, ARPC1A, ARPC2, ARPC3, ARPC4, ARPC5, ATAD3A, AUTS2, BAIAP2, BCAS2, BCR, BRD2,
BRK1, BTK, C1orf35, CADM1, CASK, CCDC59, CCNL1, CCNL2, CDC42, CDC5L, CDK11A, CDK11B, CLNS1A, COIL, CSNK2A1, CSNK2A2, CSNK2B, CWC22, CWC27, CYFIP2, DCAF1, DCAF7, DCC, DDB1, DEK,
DHX15, DKC1, DLG1, DOCK1, DPY30, DYNLL1, EFCAB14, EFNB1, EFNB2, EFNB3, EIF2B2, EIF2B4, EIF3B, EIF3J, ENY2, EPB41L1, EPB41L2, EPB41L3, EPHB1, EPHB2, EPHB3, EPHB4, EPHB6, EZR, FBRS,
FBRSL1, FYN, GID8, GPATCH2, GPATCH8, GPC4, GRB2, GTPBP4, GUCY1A2, GUCY1B1, HADHA, HADHB, HAGHL, HIRIP3, HSPA12A, ITSN1, KANK1, KMT2A, LIN7A, LYAR, MAPK14, MED18, MLLT3, MPDZ, MPP2,
MPP7, MYO10, NAF1, NCK1, NCKAP1, NCKIPSD, NKAP, NKAPD1, NOLC1, NRP1, NTN1, NUMA1, PALS1, PALS2, PATJ, PCGF3, PCGF5, PDPK1, PIP4K2A, PIP4K2C, PLA2G12A, PLCG1, PLRG1, PNN, PRMT1,
PRMT5, PRP4K, PRPF19, PRRC2C, PTK2, PXDC1, RAC1, RANBP9, RAP1A, RAP1B, RBFA, RING1, RNF111, RNF2, RNPS1, RPS15, RRP1B, RYBP, SAP18, SAP30BP, SCML1, SCOC, SDAD1, SDC2, SDC4,
SETD1A, SLC20A1, SNRPB, SNTB2, SPOP, SQSTM1, SRC, SRRM1, SRRM2, TAF2, TCOF1, THRAP3, TIRAP, TNFRSF1A, TRIO, UBC, UBQLN4, VANGL1, VAV1, VAV2, VAV3, WAS, WASF1, WASF2, WASF3,
WASL, WDR26, WDR5, WDR77, WIPF1, WIPF2, YAF2, YWHAB, YWHAE, YWHAG, YWHAH, YWHAQ, ZC3H18, ZNF687, ZRANB2
